microRNA set: NONHSAG020263
Species: Homo sapiens
Database: miEAA, NPInter mature

microRNAs (11):
hsa-miR-485-3p, hsa-miR-6884-5p, hsa-miR-196b-3p, hsa-miR-488-3p, hsa-miR-3118, hsa-miR-193b-3p, hsa-miR-134-5p, hsa-miR-129-5p, hsa-miR-129-2-3p, hsa-miR-328-3p, hsa-miR-214-5p
